# ARIH1

Organism: Homo sapiens
Source: miEAA, miRTarBase mature

microRNAs (90):
hsa-let-7a-5p, hsa-let-7b-5p, hsa-let-7c-5p, hsa-let-7d-5p, hsa-let-7e-5p, hsa-let-7f-5p, hsa-let-7g-5p, hsa-let-7i-5p, hsa-miR-103a-3p, hsa-miR-107, hsa-miR-1273c, hsa-miR-1275, hsa-miR-140-5p, hsa-miR-15a-5p, hsa-miR-15b-5p, hsa-miR-16-5p, hsa-miR-17-5p, hsa-miR-185-5p, hsa-miR-195-5p, hsa-miR-299-5p, hsa-miR-302c-5p, hsa-miR-3143, hsa-miR-3175, hsa-miR-374c-5p, hsa-miR-424-5p,
hsa-miR-425-5p, hsa-miR-4271, hsa-miR-4306, hsa-miR-4310, hsa-miR-4423-3p, hsa-miR-4458, hsa-miR-4475, hsa-miR-4477b, hsa-miR-4500, hsa-miR-4506, hsa-miR-4525, hsa-miR-4644, hsa-miR-4665-5p, hsa-miR-4668-3p, hsa-miR-4668-5p, hsa-miR-4723-5p, hsa-miR-4725-3p, hsa-miR-4729, hsa-miR-4766-5p, hsa-miR-4803, hsa-miR-497-5p, hsa-miR-5003-3p, hsa-miR-5009-3p, hsa-miR-501-5p, hsa-miR-5010-5p,
hsa-miR-510-5p, hsa-miR-512-5p, hsa-miR-518a-3p, hsa-miR-518b, hsa-miR-518c-3p, hsa-miR-518d-3p, hsa-miR-518f-3p, hsa-miR-520d-5p, hsa-miR-524-5p, hsa-miR-545-3p, hsa-miR-548aa, hsa-miR-548aj-5p, hsa-miR-548ap-3p, hsa-miR-548e-5p, hsa-miR-548f-5p, hsa-miR-548g-5p, hsa-miR-548t-3p, hsa-miR-548x-5p, hsa-miR-552-5p, hsa-miR-5584-5p, hsa-miR-5698, hsa-miR-583, hsa-miR-6077, hsa-miR-625-5p, hsa-miR-640,
hsa-miR-651-3p, hsa-miR-6510-5p, hsa-miR-655-3p, hsa-miR-6731-5p, hsa-miR-6776-3p, hsa-miR-6780b-5p, hsa-miR-6828-5p, hsa-miR-6838-5p, hsa-miR-6870-5p, hsa-miR-6892-5p, hsa-miR-7111-5p, hsa-miR-7157-5p, hsa-miR-7856-5p, hsa-miR-8085, hsa-miR-98-5p
